# ace2

Organism: Homo sapiens
Source: Harmonizome dataset GeneRIF Biological Term Annotations
Set type: biological term
Association: gene-biological term associations from literature-supported statements describing functions of genes
Measurement: association by literature curation

angiotensin I converting enzyme 2. The protein encoded by this gene belongs to the angiotensin-converting enzyme family of dipeptidyl carboxydipeptidases and has considerable homology to human angiotensin 1 converting enzyme. This secreted protein catalyzes the cleavage of angiotensin I into angiotensin 1-9, and angiotensin II into the vasodilator angiotensin 1-7. The organ- and cell-specific expression of this gene suggests that it may play a role in the regulation of cardiovascular and renal function, as well as fertility. In addition, the encoded protein is a functional receptor for the spike glycoprotein of the human coronaviruses SARS and HCoV-NL63. [provided by RefSeq, Jul 2008] (NCBI Entrez Gene Database, 59272)

Genes (21):
ADAM17, CLTRN, ACE2, AGTRAP, LNPEP, AGTR1, APLNR, AGT, MIR421, MAS1, SIRT1, APLN, FZD1, CMA1, NPPB, MME, ACE, IRS1, HNF1A, TMPRSS2, CCL2
